PMC6503873-aging-11-101904-s002.xlsx-CON Vs ECC O-Unique CON Down-Regulated
Homo sapiens, Enrichr library Rummagene signatures

Study: PMC6503873
Set type: gene sets mined from supplementary tables of open-access papers
Resource: https://rummagene.com/

Labelled down (22):
ACSS1, ANKRD2, ASB18, BOLL, BTG2, CCDC141, CEBPD, DNAJC12, EFR3B, ENAM, FBXO48, FILIP1L, HCFC1R1, KCNB1, LRP1B, MYL12A, MYL12B, SLC38A2, SMAD7, SPSB1, ZFP36, ZNF341
